gastric acid secretion
Bos taurus, Gene Ontology annotations

The regulated release of gastric acid (hydrochloric acid) by parietal or oxyntic cells during digestion.

Identifier: GO:0001696
Parent terms: is a digestive system process; is a acid secretion
Child terms with annotated genes: gastrin-induced gastric acid secretion (1)
Aspect: biological process
Evidence codes: IEA electronic annotation

Genes annotated directly: involved in, IEA (4):
- CHRM5 (cholinergic receptor muscarinic 5)
- KCNQ1 (potassium voltage-gated channel subfamily Q member 1)
- HRH2 (histamine receptor H2)
- SLC26A7 (solute carrier family 26 member 7)
